Organism: Homo sapiens
Source: Harmonizome
Disease- or phenotype-causing gene mutations for heritable human diseases or phenotypes curated from biomedical publications

{sarcoidosis, susceptibility to, 1}: HLA-DRB1
pulmonary venoocclusive disease 1: BMPR2
thrombophilia due to thrombin defect: F2
atrial fibrillation, familial, 14: SCN2B
atrial fibrillation, familial, 9: KCNJ2
segawa syndrome, recessive: TH
[high density lipoprotein cholesterol level qtl 8]: VNN1
fanconi anemia, complementation group p: SLX4
{hypercholesterolemia, familial, due to ldlr defect, modifier of}: EPHX2
rippling muscle disease: CAV3
  A muscle tissue disease characterized by muscles unusually sensitive to movement or pressure; the proximal muscles are most affected, especially the thighs. (Human Disease Ontology, DOID_0060255)
factor xi deficiency, autosomal recessive: F11
{pelvic organ prolapse, susceptibility to, 2}: PVOP2
arterial calcification, generalized, of infancy, 1: ENPP1
{pulmonary fibrosis, idiopathic, susceptibility to}: MUC5B, SFTPA1, TERC
parkinson disease, juvenile, type 2: PRKN
megalencephaly-polymicrogyria-polydactyly-hydrocephalus syndrome 3: CCND2
osteopetrosis, autosomal dominant 2: CLCN7
congenital disorder of glycosylation, type ik: ALG1
atrial septal defect 5: ACTC1
atrial fibrillation, familial, 6: NPPA
sialic acid storage disorder, infantile: SLC17A5
clubfoot, congenital, with or without deficiency of long bones and/or mirror-image polydactyly: PITX1
amyotrophic lateral sclerosis 16, juvenile: SIGMAR1
vertigo, benign recurrent, 2: BRV2
wolff-parkinson-white syndrome: PRKAG2
  A disorder of the cardiac conduction system of the heart characterized by ventricular preexcitation due to the presence of an abnormal accessory atrioventricular electrical conduction pathway. (Human Phenotype Ontology, HP_0001716)
ehlers-danlos syndrome, type viii: C1R
immunodeficiency with hyper-igm, type 2: AICDA
17-alpha-hydroxylase/17,20-lyase deficiency: CYP17A1
neutropenia, severe congenital 3, autosomal recessive: HAX1
?stocco dos santos x-linked mental retardation syndrome: SHROOM4

Collection: OMIM Gene-Disease Associations
